Organism: Homo sapiens
Source: Enrichr library Reactome 2022
Set type: genes taking part in a curated pathway
Resource: https://reactome.org/download-data

Genes (18):
MUC7, MUC12, MUC3B, MUC21, MUC1, MUC2, MUC15, MUC6, MUC16, MUC4, GALNT12, MUC5AC, MUC17, MUC19, MUC13, MUC5B, MUC20, MUCL1

Gene set: Defective GALNT12 Causes CRCS1 R-HSA-5083636
